# MP:0002680 decreased corpora lutea number

Organism: Mus musculus
Source: Enrichr library MGI Mammalian Phenotype 2017
Set type: genes associated with a phenotype

Genes (21):
Ptger2 Akt2 Mlh1 Cftr Ubb Mark2 Clpp Hsd17b1 Csf1 Gnrhr Il33 Fmr1 Ahr Oas1b Fancl Ghr Sod1 Lepr Nos1 Herc2 Nos3
